# positive regulation of protein secretion

Organism: Homo sapiens
Source: Harmonizome dataset GO Biological Process Annotations 2015
Set type: biological process

Any process that activates or increases the frequency, rate or extent of the controlled release of a protein from a cell. (Gene Ontology, GO_0050714)

Genes (167):
AACS, ABL1, ABL2, ACHE, ADAM8, ADAM9, ADRB1, AGTR2, AIM2, ALOX15B, ANG, ANKRD1, ARRB1, BAD, BLK, BMP6, C1QTNF12, C1QTNF3, C2CD2L, C5, CADM1, CAPN10, CARD8, CARMIL2, CASP1,
CASP5, CCL19, CCL3, CD14, CD2, CD274, CD276, CD34, CD38, CD58, CHIA, CLEC4E, CLEC5A, CLEC6A, CLEC9A, CLTRN, CRH, CRTAM, CSF1R, DNM1L, DOC2B, DRD2, F2R, F2RL1, FCN1,
FFAR2, FGA, FGB, FGG, FGR, GATA3, GCG, GCK, GHRL, GIP, GIPR, GJA1, GLMN, GLUD1, GLUL, GOLPH3, GOLPH3L, GPER1, GPLD1, GPR68, HCAR2, HIF1A, HLA-E, HTR2B, HYAL2,
IFNAR1, IFNG, IL10, IL13, IL1A, IL2, IL26, IL33, IL33R, IL4R, IL5, IL6, INS, IRF3, IRS2, ISL1, JAK2, KCNN4, MCU, MIF, MYO18A, MYRIP, NKX6-1, NLGN2, NLRP1,
NLRP10, NLRP12, NLRP2, NLRP3, NOD2, NR0B2, NR1H2, OGA, OR51E2, OXCT1, P2RX7, PAEP, PANX1, PCK2, PDX1, PFKFB2, PFKM, PHPT1, PLA2G1B, PLA2G6, PPARD, PPIA, PPID, PPP3CB, PRKCE,
PRKCZ, PSMD9, PTGER4, PYCARD, PYDC1, RBP4, RGCC, RPH3AL, SAA1, SCAMP5, SEC24A, SERP1, SLC30A8, SOX4, SRC, SRI, STX4, STXBP5L, SYK, SYTL4, TARDBP, TCF7L2, TEK, TGFB1, TGFB2,
TGFB3, TLR2, TNF, TNFRSF14, TNFRSF4, TNFSF15, TNFSF4, TRH, TRIM16, TWIST1, UCN3, VAMP3, VEGFC, VTCN1, WNT5A, XBP1, ZNF384

Link: http://amigo.geneontology.org/amigo/term/GO:0050714
